Gene list: Apoplast
Species: Homo sapiens
Database: Enrichr library Jensen COMPARTMENTS
Set type: proteins located in a subcellular compartment
Resource: http://compartments.jensenlab.org/

Genes (165):
EPX, PRODH, LPO, PCSK6, SOSTDC1, GBA1, BAG6, SLC20A2, HAL, RRBP1, GPHA2, SLC13A4, EIF4A3, UBASH3B, ALB, MTR, CHP1, POLE2, TBCD, HGS, CEACAM5, NMUR2, SLC11A1, ABCD2, GYPB,
DNAI1, AK5, GRN, CEP131, HAND1, ZNF346, UGP2, SNN, FXYD5, POC1A, MGST3, PAWR, ZSWIM2, EXT1, PSPH, BCHE, ABHD5, DECR1, NR0B2, GAK, CALM1, CAND2, TFIP11, PDCD6IP, PPA1,
CA8, PTOV1, APEX1, SKAP2, SLC20A1, AOC3, GANAB, FRMD6, AK4, MAT1A, SND1, SLC31A1, GGT1, PIM1, CCL20, BAK1, MAFF, SPX, AGPS, LOX, RAB29, SP2, AGFG1, KDELR1, APRT,
AGTPBP1, LOXL1, LMBRD1, UNK, VAX1, ARR3, EFS, PAOX, CALR, OMG, TMEM37, CALM2, IGSF9, SMR3B, COQ3, SCP2, XK, PNPLA8, AK3, MGAT1, RIMS1, TNFRSF10C, SERPINB6, HSD17B10, CDSN,
ADH6, ELF2, PAH, MPG, AZIN2, RRAGC, ADH7, LSM4, ADH1B, ZNF787, GPSM2, ATP6AP1, LAMTOR5, ABCB5, ATP4A, GSTO2, STAG1, SAMHD1, SRGAP3, SERPINA4, ATP12A, CYP51A1, JMJD6, MPDU1, LCE1A,
TRR-TCT2, MGAM, SERPINB8, ADSL, PTCHD3, ADH1A, HMGB3, GSTO1, COQ6, IFNA2, KMT2A, A4GALT, HCFC1, SF3B2, UBR5, AKAP5, RGS1, AGL, BRI3, COL27A1, ME3, FCAR, MYOF, TPO, NLRP6,
NLRX1, NHERF1, HRG, IDUA, CD3E, RNF217-AS1, ALG3, CALM3, GANC, NIT2, FRK, GUSB, HRC, PPP3R2, ADH4
